PABPC1 (Homo sapiens): relations recorded in curated interaction databases (part 2 of 2)

PABPC1 interacts with PRKACA (BioGRID) [PMID 24981860, 35271311, 35831314]; PRKAR1A (BioGRID) [PMID 35831314]; PRKN (BioGRID) [PMID 32929329, 35256949, 35509820, 35987950]; PRMT1 (BioGRID) [PMID 29395067, 34728620]; PRMT5 (BioGRID) [PMID 35831314]; PRMT6 (BioGRID) [PMID 16293633]; PRNP (BioGRID) [PMID 28900035, 29791485]; PRPF3 (BioGRID) [PMID 22939629]; PRPF8 (BioGRID) [PMID 26344197, 28515276]; PRR3 (BioGRID) [PMID 33961781]; PRRC2A (BioGRID) [PMID 29395067]; PRRC2B (BioGRID) [PMID 29395067]; PRRC2C (BioGRID) [PMID 29395067]; PSMA7 (BioGRID) [PMID 35831314]; PSMC6 (BioGRID) [PMID 35831314]; PSMD3 (BioGRID) [PMID 35831314]; PSMD6 (BioGRID) [PMID 35831314]; PSMD9 (BioGRID) [PMID 22863883]; PSME1 (BioGRID) [PMID 35831314]; PSPC1 (BioGRID) [PMID 35271311]; PTCHD1 (IntAct) [PMID 36769003]; PUF60 (IntAct/BioGRID) [PMID 17353931]; PUM1 (BioGRID) [PMID 29395067]; PUM2 (BioGRID) [PMID 29395067]; PXN (BioGRID/HPRD) [PMID 11704675].
PABPC1 interacts with QARS1 (BioGRID) [PMID 35831314]; R3HCC1L (BioGRID) [PMID 20930030]; R3HDM1 (BioGRID) [PMID 29395067]; R3HDM2 (BioGRID) [PMID 29395067]; RACK1 (BioGRID/HPRD) [PMID 12388589, 35271311]; RAE1 (BioGRID) [PMID 26344197]; RAF1 (BioGRID) [PMID 36244648]; RALY (BioGRID) [PMID 22939629, 24981860]; RAN (BioGRID) [PMID 35831314]; RANBP3 (BioGRID) [PMID 35831314]; RARA (BioGRID) [PMID 35831314]; RARS1 (BioGRID) [PMID 35831314]; RB1CC1 (BioGRID) [PMID 34226595]; RBM39 (BioGRID) [PMID 28302793]; RBM4 (IntAct/DIP/BioGRID) [PMID 17284590, 22365833]; RBM42 (BioGRID) [PMID 35271311]; RBM45 (IntAct/BioGRID) [PMID 26496610, 26979993]; RBM47 (BioGRID) [PMID 29395067]; RBM8A (IntAct/BioGRID) [PMID 16452507, 20371770, 35271311]; RBMS1 (BioGRID) [PMID 29395067]; RBMS2 (BioGRID) [PMID 29395067]; RBMX (BioGRID) [PMID 29395067]; RBX1 (BioGRID) [PMID 30349055, 35831314]; RC3H1 (BioGRID) [PMID 23663784, 29395067, 32460013]; RC3H2 (BioGRID) [PMID 23663784, 29395067].
PABPC1 interacts with RCC2 (BioGRID) [PMID 35831314]; RCHY1 (BioGRID) [PMID 34091597]; RECQL4 (BioGRID) [PMID 29229926]; REST (BioGRID) [PMID 27976729]; RIOK1 (BioGRID) [PMID 21081503]; RNF113A (BioGRID) [PMID 35819319]; RNF31 (BioGRID) [PMID 27545878]; RNF7 (BioGRID) [PMID 35831314]; RNF8 (BioGRID) [PMID 35831895]; RO60 (BioGRID) [PMID 35831314]; RPA1 (BioGRID) [PMID 24332808]; RPA2 (BioGRID) [PMID 24332808]; RPA3 (BioGRID) [PMID 24332808]; RPL10 (IntAct/BioGRID) [PMID 26496610]; RPL10A (BioGRID) [PMID 26344197]; RPL11 (BioGRID) [PMID 26344197]; RPL13 (BioGRID) [PMID 22939629, 26344197]; RPL13A (IntAct/BioGRID) [PMID 26184334, 26344197]; RPL14 (IntAct/BioGRID) [PMID 26184334, 26344197]; RPL15 (BioGRID) [PMID 24981860, 26344197]; RPL17 (BioGRID) [PMID 26344197]; RPL18 (BioGRID) [PMID 26344197]; RPL18A (BioGRID) [PMID 26344197]; RPL19 (BioGRID) [PMID 35271311]; RPL24 (IntAct) [PMID 26184334].
PABPC1 interacts with RPL27 (BioGRID) [PMID 26344197]; RPL27A (BioGRID) [PMID 26344197]; RPL29 (IntAct) [PMID 26184334]; RPL3 (BioGRID) [PMID 26344197]; RPL35 (BioGRID) [PMID 24981860, 26344197]; RPL36 (BioGRID) [PMID 24981860]; RPL37A (BioGRID) [PMID 26344197]; RPL39 (BioGRID) [PMID 26344197]; RPL4 (BioGRID) [PMID 22939629, 26344197, 35271311]; RPL5 (BioGRID) [PMID 22939629, 26344197, 35271311]; RPL6 (BioGRID) [PMID 24981860, 26344197]; RPL7 (IntAct/BioGRID) [PMID 22939629, 24981860, 26184334, 26344197]; RPL7A (BioGRID) [PMID 22939629, 24981860, 26344197]; RPLP0 (IntAct/BioGRID) [PMID 26184334, 26344197, 35831314]; RPLP2 (BioGRID) [PMID 26344197]; RPN1 (IntAct) [PMID 28877994]; RPRD1B (IntAct) [PMID 28877994]; RPS13 (IntAct) [PMID 26184334]; RPS16 (BioGRID) [PMID 26344197, 35271311]; RPS20 (BioGRID) [PMID 34079125]; RPS21 (BioGRID) [PMID 22939629]; RPS28 (BioGRID) [PMID 22939629]; RPS3 (IntAct/BioGRID) [PMID 26184334, 35831314]; RPS3A (BioGRID) [PMID 26344197, 35831314]; RPS4X (IntAct/BioGRID) [PMID 22939629, 26184334, 26344197].
PABPC1 interacts with RPS6 (BioGRID) [PMID 26344197]; RPS6KB2 (BioGRID) [PMID 30320934]; RPS8 (IntAct/BioGRID) [PMID 26184334, 26344197]; RPS9 (BioGRID) [PMID 35831314]; RPSA (IntAct/BioGRID) [PMID 22939629, 28877994]; RPTOR (BioGRID) [PMID 25940091]; RRBP1 (IntAct) [PMID 28877994]; RRP1B (IntAct) [PMID 20926688]; RSPRY1 (IntAct) [PMID 28877994]; RTCB (IntAct/BioGRID) [PMID 26496610, 29395067]; RTRAF (IntAct) [PMID 26496610]; RUNX1 (BioGRID) [PMID 28533407]; RUVBL1 (BioGRID) [PMID 20371770]; S100A2 (BioGRID) [PMID 35831314]; SAFB (IntAct) [PMID 28877994]; SART1 (BioGRID) [PMID 22939629, 26344197]; SDC4 (IntAct) [PMID 28877994]; SEC13 (IntAct) [PMID 28877994]; SEC23A (IntAct) [PMID 28877994]; SEC23B (IntAct) [PMID 28877994]; SEC24C (IntAct) [PMID 28877994]; SECISBP2 (BioGRID) [PMID 29395067]; SEH1L (IntAct) [PMID 28877994]; SEMA7A (IntAct) [PMID 28877994]; SEPHS1 (IntAct) [PMID 28877994].
PABPC1 interacts with SEPTIN2 (IntAct) [PMID 28877994]; SEPTIN7 (IntAct) [PMID 28877994]; SEPTIN9 (BioGRID) [PMID 35831314]; SERBP1 (BioGRID) [PMID 26344197, 34079125]; SERPINH1 (IntAct) [PMID 28877994]; SET (IntAct) [PMID 28877994]; SETD1A (IntAct) [PMID 28877994]; SF1 (IntAct/HPRD) [PMID 16055720, 28877994]; SF3A1 (BioGRID) [PMID 26344197]; SFN (IntAct/BioGRID) [PMID 26344197, 36931259]; SFPQ (IntAct) [PMID 26184334, 28877994]; SGF29 (IntAct) [PMID 28877994]; SGK1 (IntAct) [PMID 17353931]; SGTA (IntAct/BioGRID) [PMID 22863883, 28877994]; SH3GL1 (IntAct) [PMID 28877994]; SH3KBP1 (IntAct/BioGRID) [PMID 19531213, 28877994]; SHKBP1 (IntAct) [PMID 28877994]; SHROOM3 (IntAct) [PMID 26496610]; SINHCAF (BioGRID) [PMID 22865885]; SIPA1L3 (IntAct) [PMID 28877994]; SIRT7 (BioGRID) [PMID 22586326]; SKI (BioGRID) [PMID 25670202]; SLBP (IntAct) [PMID 28877994]; SLC16A11 (IntAct) [PMID 28666119]; SMAD3 (IntAct/BioGRID) [PMID 18729074].
PABPC1 interacts with SMAP2 (BioGRID) [PMID 29395067]; SMARCE1 (HPRD) [PMID 16055720]; SMG1 (IntAct/BioGRID) [PMID 16452507]; SMG6 (BioGRID) [PMID 20930030]; SMG7 (BioGRID) [PMID 29395067]; SMN1 (IntAct) [PMID 28877994]; SMN2 (IntAct) [PMID 28877994]; SMTN (IntAct) [PMID 28877994]; SNAI1 (BioGRID) [PMID 29331416]; SNRNP200 (BioGRID) [PMID 22939629]; SNRNP70 (IntAct/BioGRID) [PMID 28514442, 28877994, 29802200]; SNRPA (BioGRID) [PMID 22939629]; SNRPD3 (IntAct/BioGRID) [PMID 22939629, 26184334, 35831314]; SNU13 (BioGRID) [PMID 26344197]; SNW1 (IntAct/BioGRID) [PMID 20467437, 22939629, 28877994]; SNX9 (IntAct) [PMID 28877994]; SORBS1 (IntAct) [PMID 28877994]; SORBS2 (IntAct) [PMID 28877994]; SPART (HPRD) [PMID 16055720]; SPINT1 (IntAct) [PMID 28877994]; SPOP (BioGRID) [PMID 32905556]; SPTAN1 (IntAct) [PMID 28877994]; SPTBN1 (IntAct) [PMID 28877994]; SQSTM1 (IntAct/BioGRID) [PMID 28877994, 33545068]; SRA1 (BioGRID) [PMID 35831314].
PABPC1 interacts with SRC (IntAct/BioGRID) [PMID 28877994, 31980649]; SREK1 (BioGRID/HPRD) [PMID 14559993]; SRP19 (BioGRID) [PMID 35271311]; SRP68 (BioGRID) [PMID 35271311]; SRP72 (BioGRID) [PMID 35271311]; SRP9 (BioGRID) [PMID 35271311]; SRPK1 (IntAct/BioGRID) [PMID 23602568]; SRPK2 (IntAct/BioGRID) [PMID 23602568]; SRRM2 (IntAct/BioGRID) [PMID 26184334, 28877994, 29395067]; SRRT (IntAct) [PMID 28877994]; SRSF1 (BioGRID) [PMID 29395067]; SRSF10 (BioGRID) [PMID 34316707]; SRSF3 (BioGRID) [PMID 27381497]; SRSF9 (BioGRID) [PMID 29395067]; SSB (BioGRID) [PMID 35831314]; SSR1 (IntAct) [PMID 28877994]; SSRP1 (BioGRID) [PMID 35831314]; STAU1 (IntAct/BioGRID/HPRD) [PMID 15121898, 15303970, 23125841, 30948266, 36232890]; STAU2 (BioGRID) [PMID 29395067]; STIP1 (BioGRID) [PMID 33239621]; STK4 (IntAct) [PMID 23386615]; STOML2 (IntAct) [PMID 28877994]; STON2 (IntAct) [PMID 28877994]; SUMO1 (BioGRID) [PMID 26344197]; SUPT16H (BioGRID) [PMID 35831314].
PABPC1 interacts with SWSAP1 (IntAct) [PMID 31665741]; SYCP3 (HPRD) [PMID 11591653]; SYNCRIP (BioGRID/HPRD) [PMID 11051545, 22939629, 26344197, 29395067, 35831314]; TAF15 (BioGRID) [PMID 29884807]; TARDBP (BioGRID) [PMID 20020773, 35007165]; TBL1XR1 (IntAct) [PMID 26496610]; TCP1 (BioGRID) [PMID 35831314]; TDRD3 (BioGRID) [PMID 20930030, 29395067]; TDRD7 (BioGRID) [PMID 29395067]; TERT (BioGRID) [PMID 23741361]; TET2 (BioGRID) [PMID 29735542]; TFCP2 (BioGRID) [PMID 31501420]; TIAL1 (BioGRID) [PMID 29395067]; TIPRL (BioGRID) [PMID 35831314]; TMOD3 (BioGRID) [PMID 22863883]; TMPO (BioGRID) [PMID 28902428]; TNF (BioGRID) [PMID 27545878]; TNIP2 (BioGRID) [PMID 27609421]; TNRC6A (IntAct/BioGRID) [PMID 20181956, 21063388, 21984185, 23172285, 28877994]; TNRC6B (IntAct/BioGRID) [PMID 21063388, 21981923, 29395067]; TNRC6C (IntAct/DIP/BioGRID) [PMID 19716330, 20098421, 20181956, 21063388, 21981923, 21984184 and 2 more]; TOB1 (IntAct/BioGRID/HPRD) [PMID 17785442, 18056425, 20595394]; TOB2 (IntAct/BioGRID) [PMID 17785442, 23340509, 35044719]; TOP3B (BioGRID) [PMID 29395067]; TP53 (BioGRID) [PMID 23443559, 25144556, 32807901].
PABPC1 interacts with TPT1 (IntAct/BioGRID) [PMID 27607350, 35271311]; TRA2A (IntAct/BioGRID) [PMID 28514442, 29395067]; TRA2B (BioGRID) [PMID 29395067]; TRAF6 (IntAct) [PMID 17353931]; TRIM25 (IntAct/BioGRID) [PMID 22810585, 29117863]; TRIM31 (BioGRID) [PMID 34650049]; TRIM33 (BioGRID) [PMID 36261009]; TRIM67 (BioGRID) [PMID 36215168]; TSG101 (BioGRID) [PMID 19542561]; TTC31 (IntAct) [PMID 26496610]; TUBA1A (IntAct) [PMID 27291054]; TUBB3 (IntAct) [PMID 27291054]; TUFM (BioGRID) [PMID 35831314]; TYMS (BioGRID) [PMID 29395067]; U2AF1 (IntAct/BioGRID) [PMID 22365833]; U2AF2 (BioGRID) [PMID 26641092]; UAP1 (BioGRID) [PMID 26344197]; UBA1 (BioGRID) [PMID 22863883]; UBAP2 (BioGRID/HPRD) [PMID 16055720, 29395067]; UBAP2L (BioGRID/HPRD) [PMID 16055720, 29395067, 31114027]; UBC (BioGRID) [PMID 33141564]; UBE2L6 (BioGRID) [PMID 27684187]; UBL4A (BioGRID) [PMID 23246001]; UBQLN2 (BioGRID) [PMID 30442662]; UBR5 (BioGRID) [PMID 20096703, 31365120].
PABPC1 interacts with UFL1 (BioGRID) [PMID 32807901]; UNK (IntAct/BioGRID) [PMID 29395067, 35044719]; UNKL (BioGRID) [PMID 32460013]; UPF1 (IntAct/DIP/BioGRID) [PMID 12723973, 19417104, 21145460, 23665581, 29395067, 35271311]; USE1 (IntAct) [PMID 19369418]; USP10 (BioGRID) [PMID 23230274, 27022092, 29395067, 32382008]; USP13 (BioGRID) [PMID 29567855]; USP22 (BioGRID) [PMID 35449157]; USP5 (BioGRID) [PMID 29567855]; USP7 (BioGRID) [PMID 36243803]; VAT1 (BioGRID) [PMID 35831314]; VCAM1 (IntAct/BioGRID) [PMID 19738201, 22623428]; VCL (BIND) [PMID 15163412]; VCP (BioGRID) [PMID 35562734]; VDAC1 (IntAct/BioGRID) [PMID 29128334]; VIRMA (BioGRID) [PMID 29507755]; WBP4 (IntAct/BioGRID) [PMID 16055720]; WDR5 (BioGRID) [PMID 33022573, 35831314]; WDR74 (IntAct) [PMID 26496610]; WEE2-AS1 (BioGRID) [PMID 36123327]; WWOX (IntAct/BioGRID) [PMID 16055720, 24550385]; WWP2 (BioGRID) [PMID 25266661, 31048545]; XPO1 (BioGRID) [PMID 26673895]; YAP1 (BioGRID) [PMID 27684187, 31501420]; YBX1 (IntAct/BioGRID) [PMID 22118625, 24981860, 26184334, 35831314].
PABPC1 interacts with YBX3 (BioGRID) [PMID 29395067]; YTHDF1 (BioGRID) [PMID 29395067]; YTHDF2 (BioGRID) [PMID 29395067]; YTHDF3 (BioGRID) [PMID 29395067]; YWHAE (IntAct) [PMID 36931259]; YWHAG (IntAct/BioGRID/HPRD) [PMID 15324660, 17353931, 26344197]; ZBTB10 (BioGRID) [PMID 30629181]; ZBTB11 (IntAct) [PMID 26496610]; ZBTB18 (IntAct) [PMID 35800763]; ZC3H11A (BioGRID) [PMID 33961781]; ZC3H18 (IntAct) [PMID 29298432]; ZC3HAV1 (BioGRID) [PMID 29395067]; ZCCHC3 (BioGRID) [PMID 29395067]; ZEB1 (BioGRID) [PMID 34462429]; ZFP36 (BioGRID) [PMID 20221403, 21078877]; ZFP36L2 (BioGRID) [PMID 29449217]; ZFYVE21 (BioGRID) [PMID 20890123]; ZMYND11 (BioGRID) [PMID 25263594].
PABPC1 is in a complex with ACIN1 (CORUM) [PMID 12226669]; ALYREF (CORUM) [PMID 11991638, 12226669]; AQR (CORUM) [PMID 11991638, 12226669]; BCAS2 (CORUM) [PMID 12226669]; BUD13 (CORUM) [PMID 12226669]; BUD31 (CORUM) [PMID 12226669]; CACTIN (CORUM) [PMID 11991638, 12226669]; CALM1 (CORUM) [PMID 16522924]; CALM2 (CORUM) [PMID 16522924]; CALM3 (CORUM) [PMID 16522924]; CALR (CORUM) [PMID 16522924]; CD2BP2 (CORUM) [PMID 12226669]; CDC40 (CORUM) [PMID 11991638, 12226669]; CDC5L (CORUM) [PMID 11991638, 12226669]; CDK12 (CORUM) [PMID 12226669]; CFAP20 (CORUM) [PMID 12226669]; CIRBP (CORUM) [PMID 12226669]; CPSF6 (CORUM) [PMID 12226669]; CRNKL1 (CORUM) [PMID 11991638, 12226669]; CSDE1 (IntAct/CORUM) [PMID 11051545, 14681455]; CTNNBL1 (CORUM) [PMID 12226669]; CWC15 (CORUM) [PMID 11991638, 12226669]; CWC22 (CORUM) [PMID 11991638, 12226669]; CWC27 (CORUM) [PMID 11991638]; DDX17 (CORUM) [PMID 12226669].
PABPC1 is in a complex with DDX23 (CORUM) [PMID 11991638, 12226669]; DDX39B (CORUM) [PMID 12226669]; DDX3X (CORUM) [PMID 12226669]; DDX41 (CORUM) [PMID 11991638, 12226669]; DDX46 (CORUM) [PMID 12226669]; DDX5 (CORUM) [PMID 11991638, 12226669]; DHX15 (CORUM) [PMID 12226669]; DHX16 (CORUM) [PMID 12226669]; DHX35 (CORUM) [PMID 11991638]; DHX38 (CORUM) [PMID 11991638, 12226669]; DHX8 (CORUM) [PMID 11991638, 12226669]; DHX9 (CORUM) [PMID 12226669]; DNAJC8 (CORUM) [PMID 12226669]; EFTUD2 (CORUM) [PMID 11991638, 12226669]; EIF3L (CORUM) [PMID 16522924]; EIF4A3 (CORUM) [PMID 11991638, 12226669]; EIF4G1 (CORUM) [PMID 10205060]; ESS2 (CORUM) [PMID 11991638, 12226669]; FRG1 (CORUM) [PMID 11991638]; GPATCH1 (CORUM) [PMID 11991638]; H2AX (CORUM) [PMID 16522924]; H2BC26 (CORUM) [PMID 16522924]; H4C1 (CORUM) [PMID 16522924]; H4C11 (CORUM) [PMID 16522924]; H4C12 (CORUM) [PMID 16522924].
PABPC1 is in a complex with H4C13 (CORUM) [PMID 16522924]; H4C14 (CORUM) [PMID 16522924]; H4C15 (CORUM) [PMID 16522924]; H4C16 (CORUM) [PMID 16522924]; H4C2 (CORUM) [PMID 16522924]; H4C3 (CORUM) [PMID 16522924]; H4C4 (CORUM) [PMID 16522924]; H4C5 (CORUM) [PMID 16522924]; H4C6 (CORUM) [PMID 16522924]; H4C8 (CORUM) [PMID 16522924]; H4C9 (CORUM) [PMID 16522924]; HNRNPA1 (CORUM) [PMID 11991638]; HNRNPA2B1 (CORUM) [PMID 11991638]; HNRNPA3 (CORUM) [PMID 11991638]; HNRNPC (CORUM) [PMID 11991638]; HNRNPD (IntAct/CORUM) [PMID 10205060, 11051545, 14681455]; HNRNPF (CORUM) [PMID 11991638]; HNRNPH1 (CORUM) [PMID 11991638]; HNRNPK (CORUM) [PMID 11991638]; HNRNPM (CORUM) [PMID 11991638]; HNRNPR (CORUM) [PMID 11991638, 16522924]; HNRNPU (CORUM) [PMID 11991638]; HSPA5 (CORUM) [PMID 16522924]; HSPA8 (CORUM) [PMID 10205060]; HTATSF1 (CORUM) [PMID 12226669].
PABPC1 is in a complex with IGF2BP3 (CORUM) [PMID 12226669]; IK (CORUM) [PMID 12226669]; ISY1 (CORUM) [PMID 11991638, 12226669]; LARP1 (CORUM) [PMID 26735137]; LSM2 (CORUM) [PMID 11991638, 12226669]; LSM3 (CORUM) [PMID 11991638, 12226669]; LSM4 (CORUM) [PMID 12226669]; LSM6 (CORUM) [PMID 12226669]; LSM7 (CORUM) [PMID 12226669]; LUC7L3 (CORUM) [PMID 12226669]; MAGOH (CORUM) [PMID 11991638, 12226669]; MFAP1 (CORUM) [PMID 12226669]; MOV10 (CORUM) [PMID 12226669]; MTREX (CORUM) [PMID 11991638, 12226669]; NCBP1 (CORUM) [PMID 12226669]; NCBP2 (CORUM) [PMID 12226669]; NPM1 (CORUM) [PMID 16522924]; NUDT21 (CORUM) [PMID 12226669]; PAIP1 (IntAct/CORUM) [PMID 11051545, 14681455]; PAXBP1 (CORUM) [PMID 12226669]; PLRG1 (CORUM) [PMID 11991638, 12226669]; PNN (CORUM) [PMID 11991638]; PPIE (CORUM) [PMID 11991638, 12226669]; PPIH (CORUM) [PMID 12226669]; PPIL1 (CORUM) [PMID 11991638, 12226669].
PABPC1 is in a complex with PPIL2 (CORUM) [PMID 12226669]; PPIL3 (CORUM) [PMID 11991638, 12226669]; PPM1G (CORUM) [PMID 12226669]; PPWD1 (CORUM) [PMID 11991638, 12226669]; PRP4K (CORUM) [PMID 11991638, 12226669]; PRPF18 (CORUM) [PMID 12226669]; PRPF19 (CORUM) [PMID 11991638, 12226669]; PRPF3 (CORUM) [PMID 12226669]; PRPF31 (CORUM) [PMID 12226669]; PRPF4 (CORUM) [PMID 12226669]; PRPF40A (CORUM) [PMID 12226669]; PRPF6 (CORUM) [PMID 11991638, 12226669]; PRPF8 (CORUM) [PMID 11991638, 12226669]; PUF60 (CORUM) [PMID 12226669]; RALY (CORUM) [PMID 11991638]; RBM15 (CORUM) [PMID 12226669]; RBM17 (CORUM) [PMID 12226669]; RBM22 (CORUM) [PMID 11991638, 12226669]; RBM25 (CORUM) [PMID 12226669]; RBM39 (CORUM) [PMID 12226669]; RBM8A (CORUM) [PMID 11991638, 12226669]; RBMX (CORUM) [PMID 11991638]; RNPS1 (CORUM) [PMID 12226669]; SART1 (CORUM) [PMID 11991638, 12226669]; SF1 (CORUM) [PMID 12226669].
PABPC1 is in a complex with SF3A1 (CORUM) [PMID 11991638, 12226669]; SF3A2 (CORUM) [PMID 11991638, 12226669]; SF3A3 (CORUM) [PMID 11991638, 12226669]; SF3B1 (CORUM) [PMID 11991638, 12226669]; SF3B2 (CORUM) [PMID 11991638, 12226669]; SF3B3 (CORUM) [PMID 11991638, 12226669]; SF3B4 (CORUM) [PMID 12226669]; SF3B6 (CORUM) [PMID 12226669]; SHFL (CORUM) [PMID 26735137]; SLU7 (CORUM) [PMID 11991638, 12226669]; SMNDC1 (CORUM) [PMID 12226669]; SMU1 (CORUM) [PMID 12226669]; SNRNP200 (CORUM) [PMID 11991638, 12226669]; SNRNP27 (CORUM) [PMID 12226669]; SNRNP40 (CORUM) [PMID 11991638, 12226669]; SNRNP70 (CORUM) [PMID 12226669]; SNRPA (CORUM) [PMID 12226669]; SNRPA1 (CORUM) [PMID 11991638, 12226669]; SNRPB (CORUM) [PMID 11991638, 12226669]; SNRPB2 (CORUM) [PMID 11991638, 12226669]; SNRPC (CORUM) [PMID 12226669]; SNRPD1 (CORUM) [PMID 11991638, 12226669]; SNRPD2 (CORUM) [PMID 11991638, 12226669]; SNRPD3 (CORUM) [PMID 11991638, 12226669]; SNRPE (CORUM) [PMID 11991638, 12226669].
PABPC1 is in a complex with SNRPF (CORUM) [PMID 11991638, 12226669]; SNRPG (CORUM) [PMID 11991638, 12226669]; SNU13 (CORUM) [PMID 12226669]; SNW1 (CORUM) [PMID 11991638, 12226669]; SPEN (CORUM) [PMID 12226669]; SRRM1 (CORUM) [PMID 11991638, 12226669]; SRRM2 (CORUM) [PMID 11991638, 12226669]; SRRT (CORUM) [PMID 12226669]; SRSF1 (CORUM) [PMID 11991638, 12226669]; SRSF11 (CORUM) [PMID 12226669]; SRSF2 (CORUM) [PMID 12226669]; SRSF3 (CORUM) [PMID 12226669]; SRSF4 (CORUM) [PMID 12226669]; SRSF5 (CORUM) [PMID 12226669]; SRSF6 (CORUM) [PMID 12226669]; SRSF7 (CORUM) [PMID 12226669]; SRSF9 (CORUM) [PMID 12226669]; SSB (CORUM) [PMID 16522924]; SSRP1 (CORUM) [PMID 16522924]; SUPT16H (CORUM) [PMID 16522924]; SYF2 (CORUM) [PMID 11991638, 12226669]; SYNCRIP (IntAct/CORUM) [PMID 11051545, 11991638, 14681455]; TCERG1 (CORUM) [PMID 12226669]; TFIP11 (CORUM) [PMID 11991638, 12226669]; THOC1 (CORUM) [PMID 12226669].
PABPC1 is in a complex with THOC2 (CORUM) [PMID 12226669]; THOC3 (CORUM) [PMID 12226669]; THOC5 (CORUM) [PMID 12226669]; THOC6 (CORUM) [PMID 12226669]; THOC7 (CORUM) [PMID 12226669]; TRA2B (CORUM) [PMID 12226669]; TRIR (CORUM) [PMID 12226669]; TXNL4A (CORUM) [PMID 12226669]; U2AF1 (CORUM) [PMID 11991638, 12226669]; U2AF2 (CORUM) [PMID 12226669]; U2SURP (CORUM) [PMID 12226669]; USP39 (CORUM) [PMID 12226669]; VIRMA (CORUM) [PMID 12226669]; WBP11 (CORUM) [PMID 12226669]; WDR83 (CORUM) [PMID 11991638]; WTAP (CORUM) [PMID 12226669]; XAB2 (CORUM) [PMID 11991638, 12226669]; ZCCHC8 (CORUM) [PMID 11991638]; ZNF207 (CORUM) [PMID 12226669].